Relations of Homo sapiens EPHB2 in MSigDB transcription factor motif sets, through Pathway Commons

EPHB2 has its expression controlled by ATP12A; BACH1; BACH2; E2F1; FOXF2; FOXO1; HOXA4; IL10; ITGAL; JUN; LEF1; MAZ; MEIS1; MYOD1; MYOG; NF1; NFE2L2; POU6F1; REPIN1; SP1; STAT1; TAL1; TCF3; TCF4; TFAP4.
EPHB2 has its expression controlled by TFDP1; TGIF1; UBP1; VSX1; ZEB1; ZHX2.